Organism: Homo sapiens
Source: miEAA, miRTarBase mature

microRNAs (32):
- hsa-miR-1-3p
- hsa-miR-124-3p
- hsa-miR-125b-5p
- hsa-miR-145-3p
- hsa-miR-186-3p
- hsa-miR-215-3p
- hsa-miR-218-5p
- hsa-miR-3064-3p
- hsa-miR-376a-5p
- hsa-miR-3914
- hsa-miR-4286
- hsa-miR-4421
- hsa-miR-4667-3p
- hsa-miR-4709-3p
- hsa-miR-4715-3p
- hsa-miR-4729
- hsa-miR-4749-3p
- hsa-miR-4760-5p
- hsa-miR-4776-3p
- hsa-miR-5193
- hsa-miR-5696
- hsa-miR-5699-3p
- hsa-miR-616-3p
- hsa-miR-6748-3p
- hsa-miR-6749-3p
- hsa-miR-6768-5p
- hsa-miR-6769a-3p
- hsa-miR-6887-3p
- hsa-miR-7152-5p
- hsa-miR-8061
- hsa-miR-873-5p
- hsa-miR-877-3p

microRNA set: PRKAG1
